# inositol diphosphate pentakisphosphate diphosphatase activity

Organism: Rattus norvegicus
Source: Gene Ontology annotations
Aspect: molecular function
Evidence codes: IEA electronic annotation; ISO sequence orthology; ISS sequence or structural similarity

Catalysis of the reaction: diphospho-1D-myo-inositol pentakisphosphate + H2O = 1D-myo-inositol hexakisphosphate + phosphate.

Genes annotated directly (1):
- Nudt3 (nudix hydrolase 3): enables, ISS; IEA; ISO

Further genes annotated to more specific terms (3):
- LOC134484128 (diphosphoinositol polyphosphate phosphohydrolase 3-alpha)
- Nudt4 (nudix hydrolase 4)
- Nudt11 (nudix hydrolase 11)

Identifier: GO:0052842
Parent terms: is a diphosphoinositol-polyphosphate diphosphatase activity
Child terms with annotated genes: inositol-5-diphosphate-1,2,3,4,6-pentakisphosphate diphosphatase activity (4)
